neurodevelopmental disorder with achalasia, polyneuropathy, and alacrima
Danio rerio, Alliance of Genome Resources disease annotations

A syndrome characterized by mild developmental delay/impaired intellectual development, variable achalasia, and peripheral motor polyneuropathy without endocrine abnormalities  that has material basis in homozygous mutation in the NDC1 gene (610115) on chromosome 1p32.

Identifier: DOID:0070807
Synonyms: NEDAPA
Parent terms: is a autosomal recessive disease; is a polyneuropathy; is a syndrome; is a Alacrima; is a Neurodevelopmental Disorders; is a achalasia
Evidence codes: IEA electronic annotation

Associated genes (1):
- ndc1 (NDC1 transmembrane nucleoporin): implicated via orthology, IEA based on NDC1 (Hsa)
